# SIX5 H1HESC HG19

Organism: Homo sapiens
Source: ChEA3, ENCODE ChIP-seq library
Content: genes bound by the factor in one ENCODE ChIP-seq experiment

Putative targets (1148):
AAK1, AAMP, ABCB8, ABCC5, ABCF2, ABI1, ABL1, ABLIM2, ACAD8, ACADVL, ACBD5, ACLY, ACP2, ACP6, ACTR1A, ADAT1, ADAT3, ADCK1, ADO, ADSS2, AFG1L, AHCTF1, AHCYL2, AHSA1, AIDA,
AKIRIN2, AKT1S1, ALG14, ALKBH4, ALKBH8, AMN1, AMT, ANKRD13A, AP2A1, AP2B1, AP2M1, AP2S1, APBA3, APH1A, APLF, ARHGAP19, ARHGAP19-SLIT1, ARHGAP44, ARID4B, ARID5A, ARMC5, ARPP19, ARSK, ARV1, ASXL1,
ASXL2, ATG4A, ATG4C, ATL3, ATP5F1D, ATP5MF, ATP5MF-PTCD1, ATP5PF, ATP5PO, ATP6V0B, ATP6V1G2, ATPAF2, ATXN7L2, AUP1, AURKAIP1, BABAM1, BACE1, BAD, BANP, BBIP1, BCKDK, BCL2L12, BCL6, BDH2, BET1,
BHLHE40, BICD2, BIRC5, BIVM, BLOC1S5, BLOC1S5-TXNDC5, BOD1, BOLA1, BRMS1L, BROX, BSCL2, BTRC, BUB1B, BUB3, C2CD3, CA11, CACNA1F, CALCOCO1, CALCOCO2, CALR3, CAND1, CAPN10, CAPN15, CARD8, CARD8-AS1,
CARF, CBR4, CBX3, CC2D1A, CCDC117, CCDC124, CCDC126, CCDC146, CCDC150, CCDC163, CCDC18, CCDC191, CCDC22, CCDC25, CCDC28A, CCDC90B, CCP110, CCT3, CDC25A, CDC26, CDC40, CDC45, CDCA3, CDCA8, CDIPT,
CDK19, CDK5, CDK5RAP2, CDK8, CDON, CENPL, CENPT, CEP104, CEP162, CEP170, CEP290, CEP350, CEP57L1, CEP97, CERT1, CFDP1, CFL1, CHAC2, CHCHD3, CHCHD4, CHCHD6, CHEK2, CHM, CHMP4B, CIAO1,
CIAO2A, CIAO3, CIZ1, CLDN12, CLDND1, CLEC16A, CLINT1, CLN3, CLP1, CLPB, CLPP, CLPX, CMPK1, CNIH4, CNOT1, CNOT4, CNOT6, CNPY2, CNPY4, CNTD1, COA3, COMMD9, COPE, COPS5, COX7B,
COX7C, CPAP, CPEB3, CPSF2, CRADD, CREBL2, CRK, CRTC2, CRYZL1, CSDE1, CSNK2A1, CSPP1, CSRNP2, CSTF2T, CTDP1, CTF1, CTIF, CTNS, CTU1, CWC22, CWC27, CXXC1, CYB561D2, CYB5D1, CYP39A1,
DAAM1, DARS2, DBP, DCAF1, DCAF17, DCAKD, DCP1A, DCTN2, DCUN1D4, DDA1, DDX23, DDX25, DDX47, DDX49, DEDD, DERL1, DESI2, DEXI, DFFA, DFFB, DGAT1, DHX30, DHX33, DIMT1, DLG4,
DLST, DNAJA3, DNAJB12, DNAJB13, DNAJC17, DNAJC18, DNAJC28, DNM1, DNM1L, DNM2, DNMT1, DOCK4, DPH2, DPM2, DPM3, DPP9, DQX1, DRC7, DSTYK, DUS3L, DUSP29, DYM, DYNC1I2, DYNC2I2, DYNC2LI1,
EBLN3P, ECH1, EDEM2, EDEM3, EHD3, EIF1B, EIF1B-AS1, EIF2B4, EIF2S2, EIF3B, EIF5B, ELMOD3, ELOC, EMG1, EML6, ENOX2, ENTREP3, ENY2, ERAL1, ERH, ERI3, ERP44, ESCO2, ESPL1, ETFDH,
EXO1, EXOC4, EXOC6B, EXOSC1, EXOSC4, FAM131A, FAM168A, FAM185A, FAM234B, FAM53C, FAM78A, FANCG, FARSA, FASTKD1, FBF1, FBXL19, FBXL19-AS1, FBXL9P, FBXO15, FBXO38, FBXO46, FBXO48, FBXO9, FBXW11, FCSK,
FDPS, FEM1A, FEN1, FGD6, FGFR1, FHIT, FIS1, FKBP1B, FLCN, FNTB, FOXA3, FSD1, FTL, FTO, FTSJ1, FTSJ3, FUZ, FYCO1, GAB1, GABPA, GALM, GAPVD1, GATB, GDAP1, GDE1,
GEMIN6, GFUS, GGPS1, GINS3, GLO1, GMPPA, GMPR2, GNB2, GNG3, GPBP1L1, GPKOW, GPR108, GPR137, GPR32, GPT2, GPX8, GRK4, GRWD1, GSK3A, GSPT1, GTF2I, GTPBP2, GUSB, GUSBP11, HACD2,
HACE1, HAUS6, HBP1, HCFC1R1, HDAC8, HEXIM2, HIGD2A, HIPK1, HIRIP3, HMBOX1, HMG20A, HNRNPA2B1, HSBP1, HSCB, HSD11B1L, HSD17B4, HSP90B1, HSPA13, HSPB6, HSPB9, HSPH1, HTRA2, HULC, IFRD2, IFT20,
IFT70A, IFT70B, IFT74, IGSF9, IMP4, INCENP, ING3, ING4, INO80B, INO80B-WBP1, INO80E, INPP5B, INTS9, INVS, IPO13, IPO7, IPO8, IPPK, IQGAP3, IRF3, ITPR1, ITSN1, IZUMO1, JARID2, JOSD2,
JTB, KAT2A, KAT7, KATNAL1, KATNB1, KBTBD6, KBTBD7, KBTBD8, KCTD21, KIAA0319L, KLHDC3, KLHL24, KLHL28, KMT2B, KPTN, KRR1, L3MBTL2, LAMTOR2, LARS1, LCMT1, LCORL, LEMD2, LETM1, LGMN, LHPP,
LIN37, LIN7B, LINC00235, LINC00273, LINC00652, LINC01530, LMAN2, LMAN2L, LMBRD2, LMNB2, LMTK3, LPXN, LRGUK, LRRC41, LRRC45, LRSAM1, LRTOMT, LRWD1, LSM10, LTA4H, LUC7L, LYSMD1, M6PR, MACC1, MAD2L1BP,
MAF1, MAMSTR, MAP2K6, MAP3K10, MAP3K12, MARCHF5, MARS1, MAU2, MAX, MDH1, MEA1, MED11, MED15, MED24, MED27, MEN1, MEPCE, METTL14, METTL17, METTL3, METTL8, MEX3A, MFSD11, MGRN1, MIGA1,
MINDY4, MIR22HG, MIR3124, MIR3648-1, MIR3652, MIR4426, MIR4738, MIR4781, MIR611, MIR613, MIR636, MIR638, MIR663B, MITF, MKKS, MMACHC, MOCS1, MON1A, MORF4L1, MPI, MRPL11, MRPL19, MRPL24, MRPL32, MRPL42,
MRPL46, MRPL50, MRPL54, MRPS11, MRPS22, MRPS25, MSL3, MTM1, MTMR8, MTR, MTRF1, MTTP, MUS81, MUTYH, MVB12A, MYBL1, MYLK-AS1, MYORG, MZF1, N4BP2L2, NAA38, NAPB, NCDN, NCLN, NCOA3,
NDC1, NDUFA3, NDUFB1, NDUFB10, NEDD8, NEDD8-MDP1, NELFA, NFATC2IP, NFKBIB, NFKBIL1, NFXL1, NICN1, NKIRAS1, NMT1, NOP14, NOP16, NOP53, NOS3, NOSIP, NPRL2, NR1H3, NR6A1, NTAN1, NTHL1, NUCB1,
NUDCD1, NUDT13, NUMA1, NUP107, NUP153, NUP205, NUTF2, ODAD3, OGA, OPHN1, ORMDL3, OSCAR, PA2G4, PABPC1, PACRG, PAFAH1B3, PAFAH2, PANK3, PANK4, PASK, PCED1A, PCLO, PCM1, PDCD10, PDE6D,
PEAK1, PELI1, PEMT, PEX26, PGBD4, PGM2L1, PHACTR4, PHB1, PHB2, PHF12, PHF13, PHF23, PHLPP1, PIGU, PLAA, PLEKHA1, PLEKHB1, PLPP7, PMM2, PMS2P3, PNKD, PNPLA6, POC1A, POGLUT2, POLK,
POLR1A, POLR1B, POLR1G, POLR2E, POP1, PPCDC, PPIL2, PPME1, PPP1R12B, PPP1R12C, PPP1R13L, PPP1R7, PPP2R3C, PPP2R5B, PPP4R3B, PPP6C, PPRC1, PRAF2, PRCC, PRDX2, PRIM1, PRKCI, PRKCSH, PRKN, PRMT6,
PRORP, PRPF19, PRPF31, PRPF4, PRR14, PRR19, PRRG2, PSENEN, PSMA2, PSMB4, PSMB5, PSMB6, PSMC3, PSMC4, PSMC5, PSMD10, PSMD11, PSMD2, PSMD4, PTBP1, PTCD3, PTDSS2, PTMA, PTOV1, PUS3,
QTRT2, R3HDM1, RAB1A, RAB1B, RAB29, RAB30, RAB34, RAB3C, RAB5C, RAB7A, RAB8B, RABAC1, RACGAP1, RAD18, RAD23B, RAD51, RAD51B, RALBP1, RALGAPA2, RANBP10, RANGAP1, RBBP9, RBL1, RBL2, RBM41,
RBM6, RCAN1, RCN3, RDH10, RDH11, RDH14, RETSAT, REXO2, RFX1, RIC8B, RIDA, RNASEH2A, RNASEH2C, RNASEK, RNF10, RNF121, RNF220, RPGRIP1L, RPIA, RPL12, RPL15, RPL18A, RPL23A, RPL29, RPL32,
RPL32P3, RPL37, RPL41, RPL6, RPL7, RPL8, RPLP2, RPP30, RPP40, RPS11, RPS13, RPS23, RPS25, RPS26, RPS27A, RPS3, RPS6KB2, RPS7, RRAS, RRM1, RSBN1, RTEL1, RTEL1-TNFRSF6B, RTTN, SALL4,
SAMD13, SAP30, SASH1, SCAF1, SCAMP3, SCAMP4, SCAND2P, SCNM1, SDCCAG8, SEC11C, SEL1L, SERBP1, SERPINI1, SERTAD3, SESN1, SESN2, SETMAR, SF3B2, SF3B5, SFXN5, SGF29, SH3BP5L, SHARPIN, SHKBP1, SHMT2,
SHOC2, SHPK, SIGLEC8, SIPA1L3, SIRT2, SIRT4, SKIC3, SKP2, SLC25A19, SLC25A27, SLC25A53, SLC29A2, SLC35B4, SLC35E2A, SLC35E2B, SLC37A3, SLC38A7, SLC38A9, SLC39A9, SLC4A2, SLC68A1, SLF2, SLMAP, SMARCAL1, SMG5,
SMPD3, SMUG1, SNAPC3, SNAPIN, SNHG12, SNORA16A, SNORA44, SNORA52, SNORA61, SNORA7A, SNORA7B, SNORD12, SNORD12B, SNORD12C, SNORD15A, SNORD1C, SNORD35B, SNORD42B, SNORD49A, SNORD49B, SNORD60, SNW1, SNX1, SNX16, SNX17,
SNX27, SPAST, SPC25, SPECC1, SPEF1, SRCAP, SREK1IP1, SRRM2, SRSF2, SSR2, SSR3, ST3GAL2, STARD10, STAU1, STK25, STK35, STK40, STRADB, STRIP1, STX4, STXBP5, SUCLG1, SUFU, SUGP1, SWT1,
SYDE1, SYMPK, SYNGR4, SYT3, SYT5, TAF15, TAF6, TARBP2, TARDBP, TBC1D17, TBC1D23, TBC1D31, TBC1D8B, TBX6, TCEANC2, TERF2, TFAP4, TFEB, TFPT, THAP1, THAP11, THAP2, THG1L, THOC6, THRAP3,
THYN1, TIAL1, TIMM13, TIMM21, TIMM22, TLE4, TM9SF4, TMED10, TMED5, TMED9, TMEM101, TMEM102, TMEM109, TMEM11, TMEM115, TMEM127, TMEM143, TMEM160, TMEM161A, TMEM186, TMEM208, TMEM33, TMEM43, TMEM59, TMEM69,
TMEM79, TMEM88, TMEM94, TMIGD2, TMOD3, TMTC3, TNFAIP1, TNPO2, TOB2, TOE1, TOGARAM1, TOMM40L, TOR1A, TOR1AIP1, TOR1AIP2, TOR2A, TP53, TPGS1, TPR, TPX2, TRAF7, TRAK2, TRAPPC2B, TRAPPC3, TRAPPC4,
TRIM16, TRIM23, TRIP10, TRMT10A, TRMT10B, TRMT1L, TRPC4AP, TRUB1, TSC2, TSNAX, TSNAX-DISC1, TSNAXIP1, TSSC4, TTC13, TTC33, TTI2, TTLL4, TUFM, TULP2, TXLNGY, TXNDC9, U2AF1L4, UBA1, UBA52, UBAC1,
UBALD1, UBAP2, UBE2H, UBE2V1, UBL3, UBL7, UBQLN4, UBR2, UBXN4, UBXN8, UCHL1, UCKL1, UFD1, UFSP2, UNK, UQCR10, UQCRC2, UQCRH, USF1, USP31, USP35, USP48, USP5, UTP11, VAPA,
VCPIP1, VEZT, VKORC1, VMA22, VPS16, VPS41, VPS45, VPS50, VRK1, VRK3, VTI1B, WAPL, WASF1, WASF2, WASHC3, WBP2, WDFY2, WDPCP, WDR12, WDR59, WDR7, WDR81, WDR87, WDR89, WDTC1,
WNK1, WRAP53, WRAP73, WRNIP1, WWOX, XPO6, XPO7, XPOT, YWHAG, ZBED6, ZBTB11, ZBTB7A, ZBTB8B, ZC3H10, ZC3H11A, ZCCHC7, ZCCHC8, ZCWPW1, ZDHHC14, ZDHHC16, ZFAS1, ZFC3H1, ZFP1, ZFP14, ZFP37,
ZFP91, ZFP91-CNTF, ZFR, ZFYVE1, ZFYVE19, ZFYVE28, ZMAT5, ZNF112, ZNF132, ZNF133, ZNF134, ZNF140, ZNF143, ZNF146, ZNF154, ZNF155, ZNF165, ZNF169, ZNF17, ZNF175, ZNF180, ZNF181, ZNF184, ZNF189, ZNF2,
ZNF200, ZNF211, ZNF219, ZNF221, ZNF222, ZNF223, ZNF224, ZNF225, ZNF226, ZNF227, ZNF229, ZNF230, ZNF233, ZNF234, ZNF235, ZNF24, ZNF25, ZNF26, ZNF260, ZNF268, ZNF274, ZNF277, ZNF283, ZNF284, ZNF286A,
ZNF286B, ZNF300, ZNF302, ZNF304, ZNF317, ZNF32, ZNF324B, ZNF331, ZNF337, ZNF343, ZNF345, ZNF350, ZNF354A, ZNF354B, ZNF354C, ZNF358, ZNF37A, ZNF37BP, ZNF416, ZNF417, ZNF418, ZNF419, ZNF420, ZNF436, ZNF444,
ZNF446, ZNF449, ZNF45, ZNF451, ZNF460, ZNF461, ZNF470, ZNF473, ZNF484, ZNF485, ZNF500, ZNF527, ZNF530, ZNF546, ZNF547, ZNF548, ZNF549, ZNF551, ZNF552, ZNF554, ZNF565, ZNF566, ZNF567, ZNF568, ZNF569,
ZNF570, ZNF571, ZNF573, ZNF582, ZNF584, ZNF585A, ZNF586, ZNF587, ZNF589, ZNF599, ZNF605, ZNF606, ZNF614, ZNF624, ZNF628, ZNF649, ZNF667, ZNF688, ZNF689, ZNF691, ZNF717, ZNF74, ZNF749, ZNF772, ZNF773,
ZNF774, ZNF776, ZNF782, ZNF79, ZNF790, ZNF805, ZNF814, ZNF815P, ZNF829, ZNF837, ZNF84, ZNF850, ZNF862, ZNF875, ZNF879, ZNF883, ZNFX1, ZRANB3, ZSCAN20, ZSCAN22, ZSWIM8, ZUP1, ZW10
